Regulator: mmu-miR-199a-5p
Species: Mus musculus
Database: RegNetwork

Targets (494):
2810459M11Rik, 4921509C19Rik, 4921539E11Rik, 4930579F01Rik, A430090L17Rik, Abca1, Abcc1, Abcc5, Abhd17c, Acer2, Acot8, Acvr2a, Adamts17, Adamtsl3, Adgra1, Adgra2, Aftph, Agap3, Agpat5, Ahsg, Akap1, Akna, Alpl, Als2, Ang,
Ank2, Ano6, Anxa4, Ap1g1, Apbb1, Apbb2, Aph1c, Apol8, Appbp2, Arcn1, Arf6, Arfip2, Arhgap12, Arhgap21, Arhgap35, Arhgef3, Arhgef5, Arid2, Arih2, Arrb1, Asph, Atp13a2, Atp1a2, Atp1b3, Atp2b2,
Atp6ap1, Atxn7, B3gnt1, Bbs9, BC017647, BC096441, Bcam, Bend3, Bin1, Brox, Btbd3, Btrc, C1ql3, C2cd2l, Cacul1, Cad, Caprin1, Catsper4, Cav1, Cbl, Cbx3, Ccdc120, Ccdc22, Ccdc43, Ccn2,
Ccni, Ccnj, Ccnl1, Ccnt2, Ccny, Cd160, Cd2ap, Cd47, Cdca7l, Cdk14, Cds2, Cecr2, Celf2, Celsr1, Cep350, Chp1, Chst12, Clcn3, Clec12b, Clock, Cnga2, Cnn1, Cntfr, Col5a3, Creld1,
Crls1, Csdc2, Csnk2a1, Csrp2, Cyb5r3, Cytl1, Dars2, Dcaf10, Dclre1b, Dctn2, Ddr1, Ddx3x, Dedd, Def8, Desi1, Dgkh, Dlc1, Dlg3, Dmrt3, Dnajb5, Dtna, Dzip3, E4f1, Ece1, Edn1,
Ei24, Eif4a2, Eif5b, Eml1, Epb41l1, Epha7, Erlin1, Ero1b, Ets1, Ets2, Exosc7, Extl3, Fam107b, Fam131a, Fam81a, Fbxo33, Fbxo34, Fbxo9, Fgf4, Fign, Fli1, Flrt3, Foxc2, Fut9, Fzd4,
Fzd5, Fzd6, Ganab, Garre1, Gba2, Gcnt2, Gdap1l1, Gdap2, Gigyf1, Gipc1, Git1, Gjc1, Glod5, Gpr137, Gpr180, Gprc5a, Grb10, Grin3b, Grk3, Gsk3b, Gtf2i, Hapln1, Hdhd3, Hdlbp, Hdx,
Hexa, Hif1a, Hipk2, Hira, Hlf, Hmbox1, Hmcn1, Hnrnph2, Hoxb6, Hoxc8, Hpn, Hs3st5, Hspa12a, Hspa5, Icam2, Idh1, Ikbkb, Ino80d, Insig1, Ipo8, Itga8, Itk, Ivns1abp, Izumo1r, Jade1,
Jph3, Junb, Kcnmb4, Kcnq4, Kif1b, Kif26b, Kifbp, Kl, Klf12, Klf4, Klhl29, Klhl32, Klrb1b, Kpna4, Kpnb1, Krt31, Krt75, Ktn1, Lamc1, Large1, Larp4, Lbp, Lhx9, Lin7c, Lrp4,
Lrrtm3, M6pr, Mab21l1, Macf1, Mafb, Magt1, Manba, Map1a, Map3k11, Map3k12, Map3k5, Map4, Marchf7, Marchf8, Marf1, Med15, Mfhas1, Mfsd6, Mgat3, Mier3, Mindy3, Mmp19, Mpc2, Mphosph9, Mterf4,
Myef2, Myh9, Myl12a, Myo1c, Myrf, Naa15, Naa30, Ncoa2, Ncor1, Ndel1, Ndrg2, Nectin1, Nedd4l, Nek5, Neo1, Ninl, Nlk, Nme6, Nova1, Npas2, Nrbp1, Nsf, Nsg1, Ntng1, Ntpcr,
Nudt5, Nufip2, Odc1, Odz2, Otx2, P2rx7, Paip2, Pan3, Papola, Parp12, Pbrm1, Pcm1, Pde1a, Pde3a, Pde5a, Pdik1l, Phc3, Phf19, Phf20, Phf21b, Pik3ip1, Pim2, Pkdcc, Pkn2, Plcb3,
Pld1, Plekha7, Plekhh1, Plxna2, Plxnd1, Pm20d1, Pmp22, Pnpla6, Podxl, Pomgnt1, Ppfibp1, Ppme1, Ppp1r12a, Ppp1r1a, Ppp1r2, Ppp1r9a, Prdm16, Prima1, Prkag2, Prkar2a, Pros1, Prpf40a, Prtg, Prx, Ptpn1,
Ptpn9, Pum1, Pxn, Qrfp, Rab12, Rab9b, Rad23b, Rad54l2, Raet1d, Ralgapa1, Ranbp10, Rasgrp4, Rassf2, Rassf3, Rbbp8, Rbm24, Rbm47, Rc3h2, Rcl1, Reep2, Rfx3, Rgma, Rheb, Rimbp3, Rlim,
Rnf11, Rnf38, Rock1, Rorb, Rpgr, Rprm, Rubcn, Runx1t1, Samd12, Saraf, Sat1, Scamp1, Sec31b, Sema4f, Senp7, Serpine1, Sertad4b, Sgcd, Sgk1, Shoc2, Sirt1, Slc11a2, Slc22a7, Slc24a2, Slc24a3,
Slc25a13, Slc25a37, Slc25a44, Slc2a6, Slc8a1, Slf2, Smarca4, Smarcad1, Smarcd1, Smco3, Snw1, Snx3, Sos2, Sox6, Sp2, Spop, Spr, Srgap2, Srsf1, Ss18, St6gal1, Stk4, Stox2, Stx11, Stx4a,
Styxl2, Sulf1, Sumo1, Sun1, Sync, Tab3, Taf3, Taf7, Taf9, Taf9b, Tanc2, Taok1, Tbc1d8, Tbk1, Tcp11, Tex101, Tgfb2, Thumpd3, Timd4, Timp1, Tln2, Tm9sf3, Tmcc3, Tmed1, Tmem106b,
Tmem115, Tmem143, Tmem178b, Tmem198, Tmem201, Tmem215, Tmem216, Tmem59, Tmem63b, Tmod1, Tmod2, Tmub1, Tnfaip8l2, Tnfrsf12a, Tnfsf13, Tom1l2, Tox3, Tpx2, Traf3, Trappc8, Trim46, Trim8, Tspan5, Tspan6, Tsr2,
Ttc39a, Ttpal, Txndc11, Txnl1, Ubald2, Ubap1, Ube2q1, Ublcp1, Ubn2, Ucp3, Umod, Usf1, Usf3, Usp19, Vcl, Vegfa, Vgll2, Vps26a, Wasf3, Wdr44, Wdr76, Whr1, Wnt7b, Xpot, Yaf2,
Yipf2, Zbtb18, Zbtb43, Zcchc2, Zdhhc14, Zfp148, Zfp474, Zfp516, Zfp523, Zfp579, Zfp607b, Zfp617, Zfp654, Zfp747, Zfp808, Zfp91, Zmym2, Zmym4, Zscan12
